Organism: Schizosaccharomyces pombe
Source: PomBase single-locus phenotype annotations

Genes whose perturbation gives this phenotype (3):
- mmi1 (YTH family RNA-binding protein Mmi1): mmi1delta (deletion, Chromatin immunoprecipitation experiment) PMID:31269446
- ssu72 (RNA polymerase II CTD phosphatase Ssu72): ssu72delta (deletion, Chromatin immunoprecipitation experiment) PMID:31269446
- swd22 (Set1C-histone-H3K4 methyltransferase complex subunit Swd2): swd22delta (deletion, Chromatin immunoprecipitation experiment) PMID:31269446

Phenotype: decreased protein localization to chromatin at transcription termination site
A cell phenotype observed in the vegetative growth phase of the life cycle in which the localization of a protein to chromatin is decreased at sequences that cause RNA polymerase to terminate transcription.
Identifier: FYPO:0006612
Synonyms: decreased protein localisation to chromatin at transcription termination site; decreased protein localization to chromatin at transcription termination signal; decreased protein localization to chromatin at transcription termination site during vegetative growth; reduced protein localization to chromatin at transcription termination site
Parent terms: is a decreased protein localization to chromatin during vegetative growth
